# severe combined immunodeficiency

Organism: Xenopus tropicalis
Source: Alliance of Genome Resources disease annotations
Evidence codes: IEA electronic annotation

A combined T cell and B cell immunodeficiency that is caused by a defect in infection-fighting immune cells resulting in individuals with non-functional immune systems.

Associated genes (15):
- il7r (interleukin 7 receptor): implicated via orthology, IEA based on IL7R (Hsa)
- dclre1c (DNA cross-link repair 1C): implicated via orthology, IEA based on DCLRE1C (Hsa)
- rag1 (recombination activating gene 1): implicated via orthology, IEA based on RAG1 (Hsa), Rag1 (Rno)
- ada.2 (adenosine deaminase, gene 2): implicated via orthology, IEA based on ADA (Hsa)
- rag2 (recombination activating gene 2): implicated via orthology, IEA based on RAG2 (Hsa), Rag2 (Rno)
- rfx5 (regulatory factor X5): implicated via orthology, IEA based on RFX5 (Hsa)
- zap70 (zeta chain of T cell receptor associated protein kinase 70): implicated via orthology, IEA based on ZAP70 (Hsa)
- il2rg (interleukin 2 receptor subunit gamma): implicated via orthology, IEA based on IL2RG (Hsa), il2rga (Dre)
- cd3g (CD3g molecule): implicated via orthology, IEA based on CD3D (Hsa)
- prkdc (protein kinase, DNA-activated, catalytic subunit): implicated via orthology, IEA based on Prkdc (Rno)
- tapbp (TAP binding protein (tapasin)): implicated via orthology, IEA based on TAPBP (Hsa)
- jak3 (Janus kinase 3 (a protein tyrosine kinase, leukocyte)): implicated via orthology, IEA based on JAK3 (Hsa)
- ptprc (protein tyrosine phosphatase, receptor type C): implicated via orthology, IEA based on PTPRC (Hsa)
- rfxank (regulatory factor X associated ankyrin containing protein): implicated via orthology, IEA based on RFXANK (Hsa)
- ada (adenosine deaminase): implicated via orthology, IEA based on ADA (Hsa)

Further genes annotated to more specific terms (18):
- ak2 (adenylate kinase 2)
- bcl11b (BCL11B, BAF complex component)
- card11 (caspase recruitment domain family member 11)
- ciita (class II, major histocompatibility complex, transactivator)
- coro1a (coronin, actin binding protein, 1A)
- ctps1 (CTP synthase 1)
- foxn1 (forkhead box N1)
- ikbkb (inhibitor of kappa light polypeptide gene enhancer in B-cells, kinase beta)
- lck (LCK proto-oncogene, Src family tyrosine kinase)
- LOC116406716 (transporter 2, ATP binding cassette subfamily B member)
- nhej1 (non-homologous end joining factor 1)
- orai1 (ORAI calcium release-activated calcium modulator 1)
- psmb7 (proteasome (prosome, macropain) subunit, beta type, 7)
- psmb7.2 (proteasome subunit beta 7)
- rfxap (regulatory factor X associated protein)
- stim1 (stromal interaction molecule 1)
- tap1 (transporter 1, ATP-binding cassette, sub-family B (MDR/TAP))
- tap2 (transporter 2, ATP-binding cassette, sub-family B (MDR/TAP))

Identifier: DOID:627
Synonyms: Bare Lymphocyte Syndrome; bare lymphocyte syndromes; combined T and B cell inborn immunodeficiency; familial reticuloendothelioses; Familial Reticuloendotheliosis; SCID
Parent terms: is a combined immunodeficiency; is a Infant, Newborn, Diseases; is a DNA Repair-Deficiency Disorders
Child terms with annotated genes: MHC class I deficiency (4); Omenn syndrome (5); X-linked severe combined immunodeficiency (1); coronin-1A deficiency (1); reticular dysgenesis (1); T-cell immunodeficiency, congenital alopecia, and nail dystrophy (1); severe combined immunodeficiency 105 (1); immunodeficiency 121 (1); severe combined immunodeficiency 124 (1); severe combined immunodeficiency with sensitivity to ionizing radiation (1); severe combined immunodeficiency, autosomal recessive, T cell-negative, B cell-negative, NK cell-positive (3); severe combined immunodeficiency 104 (3); immunodeficiency 22 (1); immunodeficiency 24 (1); immunodeficiency 48 (1); immunodeficiency 11A (1); immunodeficiency 15B (1); immunodeficiency 26 (1); immunodeficiency 10 (1); immunodeficiency 19 (1); immunodeficiency 9 (1); immunodeficiency 49 (1); adenosine deaminase deficiency (2); MHC class II deficiency (4)
